# regulation of cellular response to heat

Organism: Mus musculus
Source: Gene Ontology annotations
Aspect: biological process
Evidence codes: IDA direct assay; IEA electronic annotation; IMP mutant phenotype; ISO sequence orthology; ISS sequence or structural similarity

Any process that modulates the frequency, rate or extent of cellular response to heat.

Genes annotated directly (3):
- Chordc1 (cysteine and histidine rich domain containing 1): involved in, IDA PMID:20493909
- Hsf1 (heat shock factor 1): involved in, ISS; IEA; ISO
- Mapt (microtubule-associated protein tau): involved in, IMP (occurs in neuron) PMID:21131359; ISO

Further genes annotated to more specific terms (1):
Ier5

Identifier: GO:1900034
Synonyms: regulation of cellular response to heat stress
Parent terms: is a regulation of cellular response to stress
Regulates: regulates cellular response to heat
Child terms with annotated genes: positive regulation of cellular response to heat (1)
